histone chaperone activity
Gallus gallus, Gene Ontology annotations

Binding to and carrying a histone or a histone complex to unload or deposit it as a nucleosome. The histone can be newly synthesized or result from nucleosome disassembly (either spontaneously, or by a histone chaperone).

Identifier: GO:0140713
Synonyms: histone carrier activity
Parent terms: is a protein carrier activity
Child terms with annotated genes: H3-H4 histone complex chaperone activity (2); ATP-dependent histone chaperone activity (2)
Aspect: molecular function
Evidence codes: IBA biological aspect of ancestor; IEA electronic annotation; ISS sequence or structural similarity

Genes annotated directly (3):
- ANP32E (acidic nuclear phosphoprotein 32 family member E): enables, IEA; ISS
- SPTY2D1 (SPT2 chromatin protein domain containing 1): enables, ISS; IEA
- VPS72 (vacuolar protein sorting 72 homolog): enables, IBA; IEA

Genes annotated directly: enables, IEA (4):
PRDM12, APLF, IPO9, NAP1L1

Further genes annotated to more specific terms (3):
A0A8V0XAB0 CHAF1A SMARCAD1
